Organism: Homo sapiens
Source: DGIdb

Targets (4):
- PPARD (peroxisome proliferator activated receptor delta): DTC
- NFE2L2 (NFE2 like bZIP transcription factor 2): DTC
- AR (androgen receptor): DTC
- TP53 (tumor protein p53): DTC

Compound: DINOSEB
